PTK2B (Homo sapiens): relations recorded in curated interaction databases

PTK2B interacts with ACAT1 (IntAct/BioGRID) [PMID 32707033]; ALG2 (BioGRID) [PMID 12771190]; ANXA6 (HPRD) [PMID 8798684]; APP (IntAct) [PMID 32814053]; ARHGAP10 (IntAct/BioGRID) [PMID 32707033]; ARHGAP21 (HPRD) [PMID 11238453]; ARHGAP5 (HPRD) [PMID 10713673]; ASAP1 (HPRD) [PMID 12771146]; ASAP2 (BioGRID/HPRD) [PMID 10022920]; BCAR1 (BioGRID/HPRD) [PMID 8995252, 9020138, 11036077, 12893833]; CAMK2A (IntAct) [PMID 31413325]; CASS4 (IntAct) [PMID 31413325]; CBL (BioGRID/HPRD) [PMID 11149930, 12771190, 15128873]; CBLB (BioGRID) [PMID 25099615]; CCR5 (HPRD) [PMID 9446638]; CFAP418 (IntAct) [PMID 36233334]; CLTC (IntAct) [PMID 31413325]; CPVL (IntAct/BioGRID) [PMID 32707033]; CRK (HPRD) [PMID 10329689]; DLG3 (BioGRID/HPRD) [PMID 12576483]; DLG4 (BioGRID/HPRD) [PMID 12576483]; DLGAP3 (HPRD) [PMID 16202977]; DNM1 (BioGRID) [PMID 19380485]; DOCK8 (IntAct) [PMID 22581261]; EFS (HPRD) [PMID 9750131].
PTK2B interacts with EGFR (IntAct/BioGRID/HPRD) [PMID 10777553, 10980697, 15657067]; ERBB2 (IntAct/BioGRID/HPRD) [PMID 10713673, 25241761]; ERBB3 (BioGRID/HPRD) [PMID 15499613, 27793840]; EWSR1 (BioGRID/HPRD) [PMID 10322114]; EXOC6B (IntAct) [PMID 31413325]; FGFR2 (HPRD) [PMID 15105428]; FGFR3 (HPRD) [PMID 15105428]; FLT1 (HPRD) [PMID 11751905]; FYN (IntAct/BioGRID/HPRD) [PMID 8798684, 9091579, 9104812, 9842930, 10229084, 10867021 and 2 more]; GIT1 (BioGRID) [PMID 12629171]; GNA13 (BioGRID/HPRD) [PMID 10821841]; GP1BB (BioGRID) [PMID 20946164]; GP6 (BioGRID) [PMID 20946164]; GRB2 (IntAct/BioGRID/HPRD) [PMID 8695788, 9091579, 10329689, 10354709, 19380485]; GRIN2A (BioGRID/HPRD) [PMID 11478920, 12576483]; GRM1 (BioGRID) [PMID 20180987]; GSN (BioGRID/HPRD) [PMID 12578912]; HSP90AA1 (BioGRID) [PMID 22939624]; HSP90AB1 (IntAct) [PMID 22939624]; IL7R (BioGRID/HPRD) [PMID 10702271]; ITGB1 (BioGRID) [PMID 15539082]; ITGB2 (BioGRID/HPRD) [PMID 10961871]; ITGB3 (BioGRID/HPRD) [PMID 11683411]; JAK1 (BioGRID/HPRD) [PMID 10702271]; JAK2 (BioGRID/HPRD) [PMID 11818507].
PTK2B interacts with JAK3 (BioGRID/HPRD) [PMID 9512511]; KCNA2 (BioGRID/HPRD) [PMID 11739373]; LCK (BioGRID/HPRD) [PMID 9091579, 9257837]; LPXN (IntAct/BioGRID/HPRD) [PMID 9565592, 31413325]; LYN (BioGRID/HPRD) [PMID 11311138]; MAP3K4 (IntAct/HPRD) [PMID 15601262, 15881658]; MAPT (BioGRID) [PMID 17512525]; MATK (IntAct/HPRD) [PMID 12063569]; MBD2 (BioGRID) [PMID 19661918]; MCAM (IntAct/HPRD) [PMID 11036077, 31413325]; MYD88 (IntAct) [PMID 22581261]; MYH2 (HPRD) [PMID 10082674]; NCF1 (IntAct/BioGRID) [PMID 16330715]; NEDD4 (BioGRID) [PMID 27793840]; NEDD4L (BioGRID) [PMID 27793840]; NEDD9 (BioGRID/HPRD) [PMID 9020138]; NPHP1 (IntAct/BioGRID/HPRD) [PMID 11493697, 21357692]; NPHP4 (IntAct) [PMID 15661758]; PAX6 (IntAct) [PMID 31413325]; PDCD6IP (IntAct/BioGRID/HPRD) [PMID 12771190, 15557335]; PDPK1 (HPRD) [PMID 14585963]; PEAK3 (BioGRID) [PMID 35192416]; PHLPP1 (IntAct) [PMID 31413325]; PIK3R1 (BioGRID/HPRD) [PMID 10797305, 15539082]; PITPNM1 (BioGRID/HPRD) [PMID 10022914].
PTK2B interacts with PITPNM2 (BioGRID/HPRD) [PMID 10022914]; PITPNM3 (BioGRID/HPRD) [PMID 10022914]; PPP2R2B (IntAct) [PMID 19156129]; PRKCD (BioGRID/HPRD) [PMID 11352632]; PRKCE (IntAct/BioGRID) [PMID 32707033]; PTEN (BioGRID) [PMID 15717329]; PTK2 (HPRD) [PMID 16760434]; PTPN11 (BioGRID/HPRD) [PMID 10880513]; PTPN12 (BioGRID/HPRD) [PMID 11337490]; PTPN6 (BioGRID/HPRD) [PMID 10521452, 10747947]; PXN (IntAct/BioGRID/HPRD) [PMID 9091579, 9099734, 9422762, 10980697, 11036077, 31980649 and 2 more]; RAD23B (BioGRID) [PMID 36736316]; RASA1 (BioGRID/HPRD) [PMID 8798684, 10708762, 10713673]; RB1CC1 (BioGRID/HPRD) [PMID 10769033]; RHOU (IntAct) [PMID 18086875]; SFN (IntAct) [PMID 36931259]; SH2D3C (HPRD) [PMID 12486027]; SH3KBP1 (BioGRID) [PMID 12771190]; SHC1 (HPRD) [PMID 7544443]; SKAP2 (IntAct/BioGRID) [PMID 12893833, 31413325]; SLC2A1 (BioGRID/HPRD) [PMID 11007796]; SNCA (HPRD) [PMID 12096713]; SOCS2 (BioGRID) [PMID 20543098]; SOCS3 (BioGRID) [PMID 9344848, 18507841]; SORBS2 (BIND/BioGRID/HPRD) [PMID 15128873].
PTK2B interacts with SRC (IntAct/BioGRID/HPRD) [PMID 8849729, 10521452, 10777553, 11149930, 14963038, 18667434 and 1 more]; STAP1 (HPRD) [PMID 10518561]; STAT3 (HPRD) [PMID 14963038]; SYK (BioGRID/HPRD) [PMID 10747947]; TGFB1I1 (IntAct/BioGRID/HPRD) [PMID 9422762, 9858471, 11856738, 16330715, 32707033]; TLN1 (BioGRID/HPRD) [PMID 9442086]; TRAF4 (IntAct/BioGRID) [PMID 16330715, 20946164]; TRIM67 (BioGRID) [PMID 36215168]; VAV1 (BioGRID/HPRD) [PMID 10867021]; VIRMA (BioGRID) [PMID 29507755]; YWHAE (IntAct) [PMID 36931259]; ZAP70 (HPRD) [PMID 10867021]; ZFHX2 (IntAct/BioGRID) [PMID 32707033].
PTK2B is in a complex with CBL (CORUM) [PMID 15128873]; EPHA1 (CORUM) [PMID 17634955]; ITGAV (CORUM) [PMID 11683411]; ITGB3 (CORUM) [PMID 11683411]; LCK (CORUM) [PMID 17634955]; PIK3R1 (CORUM) [PMID 17634955]; PXN (CORUM) [PMID 11683411]; SORBS2 (CORUM) [PMID 15128873].